AIDA
Homo sapiens, miEAA, miRTarBase mature

microRNAs (25):
- hsa-let-7a-5p
- hsa-let-7b-5p
- hsa-let-7c-5p
- hsa-miR-1208
- hsa-miR-1304-3p
- hsa-miR-140-5p
- hsa-miR-202-3p
- hsa-miR-203b-5p
- hsa-miR-3121-3p
- hsa-miR-329-5p
- hsa-miR-3665
- hsa-miR-4433b-3p
- hsa-miR-4460
- hsa-miR-4477b
- hsa-miR-513b-5p
- hsa-miR-5197-3p
- hsa-miR-6510-5p
- hsa-miR-657
- hsa-miR-6718-5p
- hsa-miR-6755-3p
- hsa-miR-6755-5p
- hsa-miR-6760-3p
- hsa-miR-6828-5p
- hsa-miR-7856-5p
- hsa-miR-92a-3p
